Phenotype: increased protein-protein interaction
Species: Schizosaccharomyces pombe
Database: PomBase single-locus phenotype annotations
Description: A molecular function phenotype in which the binding of one protein to another occurs to a greater extent than normal. The relevant proteins may include the one encoded by the mutated gene, or may both be encoded by different genes.
Identifier: FYPO:0001571
Synonyms: increased protein binding
Parent terms: is a abnormal protein-protein interaction
Child terms with annotated genes: increased anaphase-promoting complex binding (1); increased protein-protein interaction during cellular response to oxidative stress (1); increased actin filament binding (1)

Genes whose perturbation gives this phenotype (49):
- rap1 (telomere-binding protein Rap1): rap1-5A (amino_acid_mutation, Not assayed or wild type, Co-immunoprecipitation experiment) PMID:22959349
- cut12 (protein Cut12): cut12-1 (partial_amino_acid_deletion, Not assayed or wild type, Co-immunoprecipitation experiment) PMID:23333317; cut12-1 (partial_amino_acid_deletion, Not assayed or wild type, reporter gene assay) PMID:23333317; cut12-G71V,F87L (amino_acid_mutation, Not assayed or wild type, Co-immunoprecipitation experiment) PMID:23333317; 9 more
- cdc48 (AAA family ATPase CDC48): cdc48-E319K (amino_acid_mutation, Not assayed or wild type, Co-immunoprecipitation experiment) PMID:28821619; cdc48-N552I (amino_acid_mutation, Not assayed or wild type, Co-immunoprecipitation experiment) PMID:28821619; cdc48-A580V (amino_acid_mutation, Not assayed or wild type, Co-immunoprecipitation experiment) PMID:28821619; 2 more
- byr2 (MAP kinase kinase kinase Byr2): byr2-deltaC-terminus (partial_amino_acid_deletion, Not assayed or wild type, reporter gene assay) PMID:8816472; byr2-S87A,T94A,S136A,S402A,S566A,S654A (amino_acid_mutation, Ectopic, Co-immunoprecipitation experiment) PMID:38913087; byr2-S87A,T94A,S136A,S402A,S566A,S650A (amino_acid_mutation, Ectopic, Co-immunoprecipitation experiment) PMID:38913087
- tea4 (tip elongation aberrant protein Tea4): tea4-SH3 (amino_acid_mutation, Not assayed or wild type, Co-immunoprecipitation experiment) PMID:24554432
- cdc1 (DNA-directed DNA polymerase delta subunit Cdc1): cdc1-Cdelta453-462 (partial_amino_acid_deletion, Not assayed or wild type, reporter gene assay) PMID:8887553; cdc1-Ndelta2-25 (partial_amino_acid_deletion, Not assayed or wild type, reporter gene assay) PMID:8887553; cdc1-J8 (amino_acid_insertion, Not assayed or wild type, reporter gene assay) PMID:19686603
- mis13 (MIS12/MIND complex Mis13/Dsn1): dsn1-DD (amino_acid_mutation, Not assayed or wild type, Co-immunoprecipitation experiment) PMID:29180432
- pyp1 (protein tyrosine phosphatase Pyp1): pyp1-C470S (amino_acid_mutation, Not assayed or wild type, Co-immunoprecipitation experiment) PMID:10398679
- cdc27 (DNA polymerase delta subunit Cdc27): cdc27-D1 (partial_amino_acid_deletion, Overexpression, gel electrophoresis) PMID:10698951; cdc27(1-169) (partial_amino_acid_deletion, Overexpression, gel electrophoresis) PMID:10698951
- sdj1 (glyoxylase III Sdj1): sdj1-L169P (amino_acid_mutation, Not assayed or wild type, Co-immunoprecipitation experiment) PMID:26152728
- rqh1 (RecQ type DNA helicase Rqh1): rqh1-G804D (amino_acid_mutation, Not assayed or wild type, Co-immunoprecipitation experiment) PMID:32541066
- trr1 (thioredoxin reductase Trr1): trr1delta (deletion, Co-immunoprecipitation experiment) PMID:22344694
- dis2 (type 1 serine/threonine-protein phosphatase catalytic subunit Dis2): dis2delta (deletion, Co-immunoprecipitation experiment) PMID:27618268
- pcf1 (histone H3-H4 chaperone, CAF assembly factor (CAF-1) complex subunit A Pcf1): pcf1-ED* (amino_acid_mutation, Not assayed or wild type, Co-immunoprecipitation experiment) PMID:38376141
- mid1 (anillin-related medial ring protein Mid1): mid1-9A (amino_acid_mutation, Not assayed or wild type, Co-immunoprecipitation experiment) PMID:30853434
- swi1 (replication fork protection complex subunit Swi1): swi1-(750-971) (partial_amino_acid_deletion, Not assayed or wild type, Western blot assay) PMID:22952839
- tpz1 (telomere-protecting protein): pmt3-tpz1(243-420) (fusion_or_chimera, Not assayed or wild type, reporter gene assay) PMID:24925530; tpz1-K75A (amino_acid_mutation, Not assayed or wild type, Western blot assay) PMID:25131669
- hht3 (histone H3 h3.3): hht3-Y41F (amino_acid_mutation, Not assayed or wild type, Co-immunoprecipitation experiment) PMID:29136238; hht3-K9M (amino_acid_mutation, Not assayed or wild type, Western blot assay) PMID:27648579
- hht1 (histone H3 h3.1): hht1-Y41F (amino_acid_mutation, Not assayed or wild type, Co-immunoprecipitation experiment) PMID:29136238
- pek1 (MAP kinase kinase Pek1): pek1-A (amino_acid_mutation, Not assayed or wild type, Co-immunoprecipitation experiment) PMID:10365961
- ain1 (alpha-actinin): ain1-R216E (amino_acid_mutation, Not assayed or wild type, Other) PMID:27075176
- dni1 (tetraspan protein, claudin Dni1): dni1delta (deletion, Co-immunoprecipitation experiment) PMID:29134248; dni1-TMD4sL (amino_acid_mutation, Not assayed or wild type, reporter gene assay) PMID:29134248
- mad3 (mitotic spindle checkpoint protein Mad3): mad3-KEN2-AAA (amino_acid_mutation, Not assayed or wild type, Co-immunoprecipitation experiment) PMID:28366743; mad3delta (deletion, Chromatin immunoprecipitation experiment) PMID:28366743; mad3(1-281) (partial_amino_acid_deletion, Not assayed or wild type, Co-immunoprecipitation experiment) PMID:28366743
- tsc2 (Rheb GAP, tuberin Tsc2): tsc2delta (deletion, Co-immunoprecipitation experiment) PMID:23813957; tsc2delta (deletion, Western blot assay) PMID:16262791
- rum1 (CDK inhibitor Rum1): rum1+ (wild_type, Overexpression, Co-immunoprecipitation experiment) PMID:8521500
- dni2 (claudin-like protein Dni2): dni2delta (deletion, Co-immunoprecipitation experiment) PMID:29134248
- csn5 (COP9/signalosome complex protease subunit Csn5): csn5delta (deletion, Co-immunoprecipitation experiment) PMID:30355493
- dma1 (mitotic spindle checkpoint ubiquitin ligase Dma1): dma1delta (deletion, Other) PMID:36138017
- mes1 (protein Mes1): mes1-K0 (amino_acid_mutation, Not assayed or wild type, Western blot assay) PMID:18331722; mes1-K1 (amino_acid_mutation, Not assayed or wild type, Western blot assay) PMID:18331722
- hht2 (histone H3 h3.2): hht2-Y41F (amino_acid_mutation, Not assayed or wild type, Co-immunoprecipitation experiment) PMID:29136238
- ryh1 (Rab family GTPase Ryh1): ryh1-Q70L (amino_acid_mutation, Not assayed or wild type, Co-immunoprecipitation experiment) PMID:21035342; ryh1-G23A (amino_acid_mutation, Not assayed or wild type, Co-immunoprecipitation experiment) PMID:21035342
- sid2 (serine/threonine protein kinase (NDR family) Sid2): sid2-250 (amino_acid_mutation, Not assayed or wild type, Co-immunoprecipitation experiment) PMID:30853434
- rho2 (Rho family GTPase Rho2): rho2-G17V,C197S (amino_acid_mutation, Not assayed or wild type, reporter gene assay) PMID:10504305
- cnp20 (centromere receptor protein cnp20): cnp20-14A (amino_acid_mutation, Not assayed or wild type, Epitope-tagged protein immunolocalization experiment data) PMID:34810257; cnp20-14D (amino_acid_mutation, Not assayed or wild type, Co-immunoprecipitation experiment) PMID:34810257
- apc14 (anaphase-promoting complex subunit Apc14): apc14delta (deletion, Western blot assay) PMID:28366744
- mei2 (RNA-binding protein Mei2): mei2-F644A (amino_acid_mutation, Not assayed or wild type, Western blot assay) PMID:11818066
- ccq1 (shelterin complex HEAT repeat subunit Ccq1): ccq1(501-735) (partial_amino_acid_deletion, Not assayed or wild type, reporter gene assay) PMID:29216371; ccq1(1-441) (partial_amino_acid_deletion, Not assayed or wild type, reporter gene assay) PMID:29216371
- cdc42 (Rho family GTPase Cdc42): cdc42-G12V (amino_acid_mutation, Not assayed or wild type, reporter gene assay) PMID:9660818
- raf1 (CLRC ubiquitin ligase complex WD repeat subunit Raf1/Dos1): raf1+ (wild_type, Overexpression, Co-immunoprecipitation experiment) PMID:41501458
- rho1 (Rho family GTPase Rho1): rho1-G15V,C199R (amino_acid_mutation, Not assayed or wild type, reporter gene assay) PMID:10504305
- sfr1 (DNA recombination mediator Sfr1): sfr1-5A (amino_acid_mutation, Not assayed or wild type, Other) PMID:34208949
- mug135 (protein mug135): tdk1-2L (amino_acid_insertion, Not assayed or wild type, Other) PMID:39485795; tdk1-3L (amino_acid_insertion, Not assayed or wild type, Other) PMID:39485795; tdk1-L229P (amino_acid_mutation, Not assayed or wild type, Other) PMID:39485795; 1 more
- rho4 (Rho family GTPase Rho4): rho4-G23V (amino_acid_mutation, Not assayed or wild type, Co-immunoprecipitation experiment) PMID:25724972
- gpa2 (heterotrimeric G protein alpha-2 subunit Gpa2): gpa2-R176H (amino_acid_mutation, Not assayed or wild type, Other) PMID:15831585
- spc7 (outer kinetochore KNL network protein, KNL-1 family member, blinkin, Spc7): spc7-12TA (amino_acid_mutation, Not assayed or wild type, Co-immunoprecipitation experiment) PMID:27618268; spc7-9TE (amino_acid_mutation, Not assayed or wild type, Co-immunoprecipitation experiment) PMID:22521786
- rga2 (putative Rho-type GTPase-activating protein Rga2): rga2delta (deletion, Co-immunoprecipitation experiment) PMID:18793338
- rhb1 (Rheb GTPase Rhb1): rhb1-V17G (amino_acid_mutation, Not assayed or wild type, Western blot assay) PMID:16262791; rhb1-K120R (amino_acid_mutation, Not assayed or wild type, Western blot assay) PMID:16262791; rhb1-N153T (amino_acid_mutation, Not assayed or wild type, Western blot assay) PMID:16262791
- dss1 (proteasome regulatory particle lid subunit Dss1): rpn15-deltahelix (partial_amino_acid_deletion, Not assayed or wild type, Other) PMID:30355493; rpn15-deltahelix (partial_amino_acid_deletion, Not assayed or wild type, Western blot assay) PMID:30355493
- upf1 (ATP-dependent RNA helicase Upf1): upf1delta (deletion, Co-immunoprecipitation experiment) PMID:41501458

Further genes annotated to more specific terms (2):
pin1, ubc11
